GO term: regulation of endopeptidase activity
Species: Homo sapiens
Database: Gene Ontology annotations
Description: Any process that modulates the frequency, rate or extent of endopeptidase activity, the endohydrolysis of peptide bonds within proteins.
Identifier: GO:0052548
Parent terms: is a regulation of peptidase activity
Child terms with annotated genes: positive regulation of endopeptidase activity (6); negative regulation of endopeptidase activity (8); regulation of serine-type endopeptidase activity (3)
Aspect: biological process
Evidence codes: IDA direct assay

Genes annotated directly (1):
- A2ML1 (alpha-2-macroglobulin like 1): involved in, IDA PMID:16298998

Further genes annotated to more specific terms (13):
- SERPINB8 (serpin family B member 8)
- CR1 (complement C3b/C4b receptor 1 (Knops blood group))
- VSIR (V-set immunoregulatory receptor)
- TIMP1 (TIMP metallopeptidase inhibitor 1)
- SEMG1 (semenogelin 1)
- SEMG2 (semenogelin 2)
- CRB2 (crumbs cell polarity complex component 2)
- FETUB (fetuin B)
- PRELID1 (PRELI domain containing 1)
- SPOCK3 (SPARC (osteonectin), cwcv and kazal like domains proteoglycan 3)
- PSENEN (presenilin enhancer, gamma-secretase subunit)
- SERPINB1 (serpin family B member 1)
- SERPINB13 (serpin family B member 13)
